# PFAS

Organism: Homo sapiens
Source: miEAA, NPInter mature

microRNAs (32):
hsa-miR-146a-3p, hsa-miR-181d-5p, hsa-miR-181c-3p, hsa-miR-449c-3p, hsa-miR-125a-3p, hsa-miR-558, hsa-miR-1289, hsa-miR-30a-3p, hsa-miR-30e-3p, hsa-miR-93-3p, hsa-miR-4251, hsa-miR-4262, hsa-miR-205-3p, hsa-miR-548p, hsa-miR-143-3p, hsa-miR-4280, hsa-miR-2278, hsa-miR-30d-3p, hsa-miR-561-3p, hsa-miR-3174, hsa-miR-3194-5p, hsa-miR-152-3p, hsa-miR-4253, hsa-miR-181b-5p, hsa-miR-148b-3p,
hsa-miR-324-3p, hsa-miR-148a-3p, hsa-miR-32-3p, hsa-miR-539-5p, hsa-miR-181a-3p, hsa-miR-4311, hsa-miR-10b-3p
